PMC4899619 F1
Homo sapiens, Enrichr library PFOCR Pathways 2023

Study: PMC4899619
Set type: genes read from a pathway figure of a published paper
Resource: https://pfocr.wikipathways.org/

Genes (10):
SMAD4 BMP7 SMAD3 SMAD2 SMAD5 SMAD1 TGFB2 ACRV1 ACVR1 BMPR2
